# regulation of neutrophil chemotaxis

Organism: Homo sapiens
Source: Gene Ontology annotations
Aspect: biological process
Evidence codes: IDA direct assay; IEA electronic annotation; ISS sequence or structural similarity

Any process that modulates the frequency, rate, or extent of neutrophil chemotaxis. Neutrophil chemotaxis is the directed movement of a neutrophil cell, the most numerous polymorphonuclear leukocyte found in the blood, in response to an external stimulus, usually an infection or wounding.

Genes annotated directly (3):
- BST1 (bone marrow stromal cell antigen 1): involved in, IDA PMID:15328157
- JAM3 (junctional adhesion molecule 3): involved in, IDA PMID:15194813
- MPP1 (MAGUK p55 scaffold protein 1): involved in, ISS; IEA

Further genes annotated to more specific terms (30):
C1QBP C3AR1 C5AR1 C5AR2 CAMK1D CCL19 CCL21 CCR7 CD74 CXCL8 DAPK2 DNM1L DPP4 EDN1 IL23A MCU MDK MIR223 MOSPD2 MYO1F NCKAP1L PERP RAC1 RAC2 RIPOR2
SLIT2 THBS4 TIRAP TNFAIP6 XCL1

Identifier: GO:0090022
Parent terms: is a regulation of granulocyte chemotaxis; is a regulation of neutrophil migration
Regulates: regulates neutrophil chemotaxis
Child terms with annotated genes: positive regulation of neutrophil chemotaxis (25); negative regulation of neutrophil chemotaxis (5)
